# bile duct carcinoma

Organism: Danio rerio
Source: Alliance of Genome Resources disease annotations
Evidence codes: IEA electronic annotation; TAS traceable author statement

A bile duct cancer that has material basis in abnormally proliferating cells derives from epithelial cells.

Associated genes (4):
- dact2 (dishevelled binding antagonist of beta catenin 2): implicated, TAS (yu31) PMID:31983425
- mslna (mesothelin a): marker via orthology, IEA based on MSLN (Hsa)
- mslnb (mesothelin b): marker via orthology, IEA based on MSLN (Hsa)
- slc7a5 (solute carrier family 7 member 5): marker via orthology, IEA based on SLC7A5 (Hsa)

Further genes annotated to more specific terms (163):
si:dkey-241l7.6 notch1a zgc:158846 ptgdsb.2 pbrm1l mir200b ogg1 thbs1b prrg4 rac1b hsp90ab1 ptgs2a alox5b.1 asph pawr ppp3ca ppp3cb muc5d rassf8b fscn1b ncam1b bap1 muc2.1 il6 il4r.1
anxa2b apoa1a ttr met epob fas hgfb nos2b ptena wdhd1 ppifa si:busm1-57f23.1 ppiab mmp2 apc si:dkey-78a14.4 tep1 notch1b si:dkey-241l7.4 tgfbr2b tnfaip3 runx1 zgc:153704 si:dkey-241l7.5 cdkn2
ugt1b4 si:ch211-125e6.11 smad4b kmt2cb si:ch211-196f2.3 cycsb nr1h4 epoa si:dkey-241l7.3 idh2 tgfb1b foxp3b mdm2 zgc:101040 tgfbr2a lrp1ba slc4a4a mthfr hsp90aa1.1 tgfb1a krt8 zgc:172053 ugt1b7 ugt1b3 foxp3a
ncam1a hdac6 lrp1bb prss56 panx2 cycsa lcn15 gstm.1 wnt9a ins nos2a osbpl7 arid1ab si:dkey-241l7.2 socs3b epor slc60a1b pir ugt1b5 eslec krt5 xpo1a dre-mir-152 sox17 gnas
adrb2a runx3 si:ch211-125e6.5 faslg arid1aa alox5a lectin si:rp71-1f1.5 osbp2b tncb alox5b.3 atg101 abcc2 anxa2a smad4a kita kitb prex2 ugt1a4 hsp90aa1.2 gata6 becn1 ptgdsa slc4a4b dre-mir-21-2
mki67 hgfa ptenb ugt1b1 osbp2a braf kras xpo1b kmt2ca alox5b.2 tnca ezh2 apoa1b fgf2 sox2 socs3a gstm.2 fscn1a mgmt ugt1a5 insb zgc:103601 si:ch211-125e6.14 si:dkey-78a14.5 idh1
ppiaa rac1a dre-mir-21-1 prss1 ptgs2b ugt1b2 mmp9 adrb2b slc60a1a pbrm1 gstp1.2 gstp1.1 thbs1a

Identifier: DOID:4897
Parent terms: is a carcinoma; is a bile duct cancer
Child terms with annotated genes: bile duct adenocarcinoma (164)
